microRNA set: 8430427H17Rik
Species: Mus musculus
Database: miEAA, miRTarBase mature

microRNAs (2):
- mmu-miR-15a-5p
- mmu-miR-30e-5p
